Organism: Homo sapiens
Source: GTRD 20.06 (part 5 of 5)
Method: at least one ChIP-seq meta-cluster of the factor in the promoter, -1000 to +100 bp from the transcription start site

Bound genes, continued:
ENSG00000232065 TMEM161B TAB2 DUT-AS1 CNNM3 MSMO1 FAHD1 RTL8C CCDC126 ZFAND1 AC012615.1 ENSG00000272741 IDE C19orf44 RAB28 PUS7 CRADD PNRC1 Y_RNA AL355075.4 PRRT1B ENSG00000213888 PPAT ENSG00000257818 TUSC2
LOC105376060 SWAP70 PEDS1 AC005332.4 FAM76B ENSG00000269476 ALDH6A1 SYNDIG1L TEF AC008572.1 ATAD2 AC004895.1 PPP1R3B IDH1-AS1 CLMP SNX7 EARS2 CCDC157 VEGFB MCAT TULP3 LINC02410 ENSG00000255139 RNF115 ZNF264
MED17 ENSG00000223546 ENSG00000279964 IFNGR1 NR3C1 LOC105371430 NAAA ENSG00000227482 DIMT1 N4BP2L2 ENSG00000235280 PUS3 TXNDC17 LINC02175 SP9 ATP6V0B CTNNA1 ENSG00000223797 ZP1 GTF3C1 IFT54 PRXL2B PTK7 PSMC1 WWC1
KLHL8 ENSG00000260430 CBS ZNF569 SLC52A2 ENSG00000245910 ABCC13 ZNF250 CEP70 PDX1 FIP1L1 COPB2 RAD50 TDRP TARS1 ALDOA SLC35D1 USHBP1 ENSG00000258539 RIT1 ZNF107 RUSC2 TGM2 SMAD3-AS1 NAPG
IFT46 WDR18 ENSG00000063587 CDC37 SPACA5 C21orf58 SCNN1D MAP3K6 LINC01484 NAPEPLD ZNF639 GK5 NKTR GNAI3 THAP7 CPSF6 ENSG00000250264 CCDC163 DNAJB11 MTMR1 ZNF672 ATP6V1F UQCRH AC242426.3 ZNF594-DT
S1PR2 CWC15 PNKP N4BP1 INTS1 ENSG00000169093 ATP6V1G2-DDX39B SSC4D LOC124904613 LINC02018 KIF23-AS1 VASP AL049612.1 TRAPPC3 ENSG00000261886 NUP88 GTF2A1 WTIP AC024575.1 NUP153 ARHGEF40 KIF1B AC022509.4 ZNF875 AC135048.3
VXN ZNF25 SRGAP2B ENSG00000229947 ID3 CEP76 ADNP2 ZNF724 ENSG00000278144 RPL17-C18orf32 CDC5L IDH3A DGCR2 PAM RNF187 TSPAN32 UROS AP1G1 PDIA6 ISG20 SEPTIN7-DT MAML3 AL392046.1 SNX12 ELF2
FANCA CCNDBP1 TRAM2 GULP1 DCAF17 ELOVL6 CIC ARHGAP30 HNRNPU DRAP1 ZMYM2 AL136301.1 UFD1-AS1 UBL7 NCKAP5L PIGO-AS1 XXYLT1 LIN7B IARS2 ZNF45 PLA2G15 MAPKAPK5-AS1 SRM CRTC3-AS1 CRY2
SSR3 NMRK1 AC138932.2 PLPBP PC IKZF4 MOAP1 SHLD1 EZR AL049874.3 LOC730668 OGG1 LGALS8 LINC03100 EDRF1-DT AL512625.2 MIR5588 TJP3 AGAP2 ALG10 ZNF700 ABCB6 THUMPD3-AS1 IGFL4 TBC1D14
MIR6076 ENSG00000267475 CALR3 AC137834.2 TMEM70 MAP2K5-DT HSPA9 DHX30 MAGI2-AS3 ZDHHC20 GBF1 PAFAH1B2 LINC03009 ZNF616 ZBTB37 PTRH1 AL139384.2 SLC39A11 MYNN DUSP22 SP8 FAM204A AP001172.2 CDCP2 SNORD60
EIF2B2 GDI1 THEM4 WDSUB1 TSC22D1-AS1 EIF2B5 IFT88 TMEM263 NABP1 ENSG00000228043 NDC80 SNHG5 LINC03146 ENSG00000283580 ZNF138 COL4A2 VTI1B ENSG00000269145 TENT4B EGOT ULBP3 LTBP3 H2AZ2 SNRPA1-DT GSTM2
ENSG00000260285 XKR9 MRPS26 PMS2P4 MARF1 AC022784.3 AC008567.2 ENSG00000244239 ZSCAN21 SEMA6A ZNF112 CAST PATJ AP000350.5 CNPY3 ENSG00000126861 KLHL17 ENSG00000270504 PLK4 ENTPD7 ZNF513 HELB GDNF ENSG00000245904 PPRC1
DBT PACS2 RSU1 ZNF605 AC027031.2 MRPL33 ENSG00000225398 EIF4E HMGCR PKN2 ACADM OGFOD2 THBS4-AS1 GYG1 PRR11 RORB ZNF526 KRT23 ENSG00000280302 RN7SL356P MOCS1 DHX34 CRELD2 MTRES1 PLD3
DAAM1 IKBKB-DT SH2D3C NMUR1 MIR638 VCPIP1 DPY19L4 AC008060.2 RPP14 ENSG00000275645 IL10RA SLC22A31 USP6NL-AS1 ZKSCAN1 ENSG00000145075 CHCHD2 WDR25 PDSS1 ABCD1 ENSG00000271430 PUS1 ENSG00000176700 MCUR1 SAXO2 LAMTOR3
PREP INHA LRRC51 IZUMO1 ENSG00000250299 AC092279.1 LOC124906712 RHNO1 HYKK ENSG00000259319 AC106789.1 RBM10 TRAPPC5 ERICH6 ADM UNC79 ENSG00000217094 TNRC6A GMNN EXO1 PRPF40A ZNF329 ITGB7 PHLDB1 NUAK2
SMARCD2 FADS2 ENSG00000237436 NEURL4 ENSG00000259461 CHD1L LRRIQ1 GATA4 PAPSS2 ENSG00000270562 ENSG00000248275 RNF207 SLC41A3-AS1 SORT1 CHTF8 IGF2BP3 ILRUN SNORA48 THUMPD1 TMED10 MRPL50 ENSG00000260007 CIPC ENSG00000224430 ENSG00000255267
TMEM150A PANK3 CD276 RCE1 AVPI1 DYNC2H1 NDOR1 CCNF WDR87 MAP3K2 ZFPL1 GCSH SOCS2 HEG1 SPEN HAGH ENSG00000279859 TLL2 AL162386.2 ENSG00000283590 CHID1 MAN1B1 TRAK2 GOLM2 RPS23
AL160291.1 NBEA SFI1 MMS19 SNRNP27 PLAG1 CPTP AL353803.2 COPS8-DT MDH1 SYT17 RIMS3 DHRS2 AL034374.1 NPC1 NOCT EIF4A2 TRIM37 RAB27B CCNA2 SEC11C BCAP31 SSX3 AC010261.1 RAB11FIP1
AC099343.2 PPIL6 SMG5 RCAN3 BTBD7 POLR2J2 RPL14 ACOT6 SLC6A4 BRD10 MAGED2 DUSP11 DPCD ATL3 LOC105372321 ENSG00000270475 AC020659.2 LPAR6 AL133343.1 MIR4999 ARHGAP26 PAGR1 ITGA2 RPL5 ACAP2
STXBP5-AS1 PPIA SRD5A1 CDH10 ACE ENSG00000281873 SNORA13 BACH2 GART LOC105373888 MORN3 GUSBP11 MAD2L1 MIR194-2HG IKZF3 COG5 VSNL1 DNAJC3 BICD2 INO80B-WBP1 ENKD1 AL132711.1 BAIAP2-DT ENSG00000269590 ACTR3C
NUCLEOLIN ENSG00000269110 ATP5IF1 TASP1 PAXBP1 CD101-AS1 CCPG1 ZNF888 APP-DT COXFA4 WEE2-AS1 PCM1 AHCY TRAPPC9 ENSG00000223734 PHAF1 IL1R1 SMYD2 ZNRF3 LINC01098 LOC105377134 POLD2 HES4 PRMT9 TGFBR3L
MIR4525 POLE4 IFNAR2 FADS1 C2orf15 EIF3I ENSG00000279446 FBLN7 LOC100130331 AL023881.1 ARSB RBM4B ENSG00000223398 B4GALT1 FNIP2 H4C8 PIGBOS1 PARN RICTOR CD72 MRPL16 FRYL NUTM2A-AS1 DOC2A ZDHHC17
SUMO2 ENSG00000259066 MPRIP SLC35E1 CABLES1 PPP2CB TIGD2 RPS10-NUDT3 ENSG00000235955 ENSG00000267352 SEMA6C KDM1A RILPL2 S100A2 TMEM232 SLC46A1 RDH10 ENSG00000255432 CHORDC1 ZDHHC19 MNS1 POM121L9P AL365295.1 RNA5SP21 DLG1-AS1
FGD6 ZDHHC21 NAA10 SPMIP4 ENSG00000267598 TRPV2 DCP1B ENSG00000148362 NPM3 ID2-AS1 ENSG00000280211 TUBGCP2 KIF27 CSTPP1 HYOU1 CCNG2 EFNA3 PDZD7 VPS33B GCHFR DENND4C MIR3976HG ENSG00000230899 PCSK6 PODXL2
ENSG00000234509 MIOX BANF1 MED22 ENSG00000279865 PDE4DIPP6 IL17RA RNU2-17P ENSG00000253852 ZNF354A SOS1 AC114488.3 KATNAL1 LINC00933 PKP2 YIF1B SHKBP1 BLOC1S5-TXNDC5 LLPH ENSG00000267191 TBC1D25 WDPCP CLCC1 HIVEP1 KCTD3
MIR4734 HINT1 NF1 ENSG00000267140 COXFA4L3 TESK2 GAR1-DT PPID COG6 UBL5 STMN3 EPHA1 C18orf32 TSPAN13 ADAM9 STC2 TMX1 NF2 GFM1 LINC02226 GALNT10 SNORD12C AUTS2 ZNF560 UBN2
TMEM123 DPM3 SLC10A3 VPS45 RARS1 PA2G4 SLC2A11 PANK4 RRP9 ELOF1 WDR3 ARX SRRT AP001453.1 RPRD1B NLN UTP15 EIF3J-DT OSGEPL1 BTG1 VWA5A RNF185 LOC124904795 TTC6 STARD9
ENSG00000253603 WBP4 MKS1 ENSG00000267640 ZNF557 LINC02569 CD74 HAUS2 CENPBD1P COQ4 PIP4P1 FOXN2 WDR73 NUDT13 GDPD1 TMED3 CC2D2B HAUS3 NDUFAF3 PAN3 HELZ ENSG00000245750 POLR2D RALGPS2 RPS9
GPATCH8 SAV1 TRAF3IP2-AS1 GLB1L ZNF507 ENSG00000278050 ENSG00000280161 CKAP5 ANKRD42-DT ATP5MC1 SERPINA11 THAP2 ZBTB18 UBAP2 SRSF8 NFE2L2 FRZB ENSG00000280040 MRPL21 OLMALINC LOC105372480 NME4 ZNF780B MAN2B1 LINC02593
AP4E1 NT5C COPS7B ENSG00000269038 F2RL1 CPSF3 DEAF1 GPR158 OAS3 RNF139 TMEM67 FANCM ENSG00000279259 PLPP7 SLC38A7 AC007881.3 SPATA7 PPP1R14B AC068580.1 ARL4A ENSG00000282206 AC005523.1 NIPAL4 SEC14L1 ZDHHC3
MYOM1 MAGEC1 GOLGA3 SNUPN CCDC43 ZBTB14 MATN1 NDFIP2-AS1 TNFSF13 DGKE PSMA2 ZNF285 DDX27 SHOC2 TCEA3 IGF2R ETHE1 BUB1 AL355490.2 GGT1 GPAT3 ENTREP2 RAB3C C2orf76 MARVELD2
LAMTOR5-AS1 LINC01890 NOL9 ENSG00000283635 ENSG00000277444 GGT7 RNF4 FAM156A TTR BRWD3 TTC31 DMXL1 MYLIP C1QBP MRPS21 CUL9 ENSG00000246898 ZNF222 MRPL1 ENSG00000272525 LINC00216 TIMM8B LINC00554 TBCD SMG6
WEE1 RAC1 PCTP ENSG00000237166 DCAF5 GABRB3 RAB29 MRPS2 MEIS1 C2 TPM2 RIPOR1 LARS2 RPL19 PEMT FRMD8 ANO6 LINC00229 MAGEB10 PHF3 PRKCE H4C5 XRCC2 SLC4A7 TIMP3
TRBV7-6 VPS9D1 SYNCRIPP1 DLEU2 AC093702.1 CD99P1 AL035427.1 NUDCD1 LOC105370802 STXBP5L CSNK1G1 USP37 OPRM1 TMEM86A BCO2 TUT4 GTF2H1 ENSG00000272647 ENSG00000260475 CHML VMA21 MIR4757 UTP3 SLAIN1 LHB
EMSY-DT TIGD5 LRRC41 PICSAR CBX3 MIGA2 FBXW7 HES1 ENSG00000233937 DPY19L2P2 GSK3B-DT VDAC2 BICD1 AC004877.1 LSM12 TM9SF1 SLC18B1 LTB4R2 UIMC1 ZNF268 FLAD1 AL049796.1 NCBP1 ENSG00000262660 LINC01254
RBM15 RASAL1 ENSG00000269388 TRAM1 CAD KIFBP AKAP10 MXI1 LINC01012 MTO1 MECP2 IGKV6-21 ZBTB20 ENSG00000258128 EIF4G2 ENSG00000174403 EID1 SLC7A6OS FRAT2 WDR11-DT EIF4G3 COLEC11 RPUSD4 SNORD3J AL138831.1
ABHD14A MR1 NAA20 NEK10 LINC02453 ZNF830 SUGT1P1 FKBP9 HPF1 COPS5 OXA1L ABHD17C GABARAPL1 EBF4 USP22 STOX1 ENSG00000224616 ENSG00000279609 JTB-DT PTEN PSMD12 MIR6508 SPIDR DCUN1D4 RGS14
ECI1 AC091045.1 FAM86DP PROSER2-AS1 LMNB1-DT SOX9-AS1 DTWD1 SCARNA2 ASTN2 ZNF286B ENSG00000258253 MOB1B NCBP2AS2 UBE2R2 SCML2 SKOR1-AS1 FOXM1 ZMAT2 NAA50P2 ZNF792 ZNF300 OTUD5 PWP1 ACBD7 ZNF782
PLRG1 ENSG00000228782 SLC33A2 ZNF10 ANXA2R PCNX1 MEX3C NHLRC1 RMRP ABCB8 AMD1 CTCF MIR4458HG EIF4A3 ENSG00000242759 SLC26A6 SLC38A9 ZNF419 MXD1 SNX9 ISCA1 ENSG00000255136 CYP51A1 STRADA EFCAB6-DT
EEF1A1 SCAF8 C16orf46 ARHGAP18 AC074286.1 ETV7 GPR37L1 RPS4Y1 VCF1 GFOD1 FNBP1 SSR2 SLC60A2 SIRPA CTNNB1 AC069213.1 EID2B CCDC178 BCL2L2-PABPN1 ENSG00000230104 TRIM67 AC016876.3 AKR1A1 RASD1 NECAB3
TEFM ENSG00000271200 SNX25 GNG4 REN PAF1 GTPBP4 ENSG00000237643 TMEM68 ENSG00000270090 PEX19 RPL23AP8 MX2 SLC39A7 RPS2 MTHFD2P7 FKBP15 TMEM63B ESPL1 PTDSS2 PRKRA NPSR1-AS1 PPP2R5E AC005696.1 CHMP1A
ENSG00000267477 SAP30L COMMD5 RNU5E-6P FBXO44 ZNF71 PPP3CB DNM1 TMEM87B ENSG00000269054 ENSG00000262879 CNBP AKAP8 CNTN5 TSPOAP1 ZBED4 MSH2 KATNAL2 UBE2E1 SNORA80B RND3 TXNDC11 LRBA CAMLG CXorf38
CISTR UTP20 ENSG00000276089 RIOK3 COQ2 MLST8 IRAG1-AS1 MED28-DT PSMD6 LCDR MOCS2-DT PDXDC1 ENSG00000255517 STRADB PHAX AC097358.2 ENSG00000172014 RNF170 BLOC1S6 AQP12A LRIG3 ENSG00000186448 GAS2L1 PDS5B SLC1A5
ATG9A AC009086.2 MAB21L4 THAP7-AS1 GTPBP6 VPS51 ENSG00000260526 FHL2 SFT2D1 ENSG00000236021 HSPA13 NUDT21 KANK1-AS1 RINT1 LEMD2 LRMDA ENSG00000254635 ENSG00000233509 NHSL3 C3orf18 ENSG00000246877 ZSCAN20 ENSG00000230337 NECAP1 ENSG00000263020
ENSG00000261147 ENSG00000273784 PRPH CHRDL2 SFXN3 TGFB1I1 AC092117.1 CT62 AL358613.2 TMCO4 DIS3L2 CCDC74A TFF3 ZSCAN10 CARM1 RABGGTA SLC17A7 ADIPOR2 RGS3 SLF1 SLC25A24 TENT5A COQ7 DUSP10 TRAF4
ENSG00000248503 LOC100288637 JMJD7 PSD3 ENSG00000235790 IFITM2 CTDP1-DT AC016831.1 ENSG00000235354 XPO5 DBNDD2 SH2D2A ZNF658 SEPTIN7P2 TRIP12 SEPSECS PURB ENSG00000272888 TRIB3 MSRA CNTN4 IL1RAP ENSG00000283156 ENSG00000278963 ME3
ATOX1 MIR762HG SERTAD2 RSL1D1 UGGT2 INPP5K PPP2R3B CNTRL VPS72 AC012306.2 ZBTB44 FPR1 ZNF816-ZNF321P RPS2P32 GPRC5C COQ10A LOC107984948 CSNK2B M6PR UQCC3 HSDL2 GNPDA1 KIFC3 ALOX12P2 ENSG00000259353
MIR3912 MDH2 COPE OXR1 HPS3 NPHP3-ACAD11 GABBR1 EFHC1 CMTM8 CCDC93 HCG9 MAST4 DCAF4 SNX15 TRIM15 CDCA5 ZNF516-AS1 JAK2 RASGRP2 AC012414.5 FSD1L LRRIQ3 EVL PKD1 WDR76
ACACA LINC01168 ADAMTSL3 VAMP1 MIR4716 ENSG00000271616 SNTG1 MRPL39 TMBIM4 PGAP3 TALDO1 NCKAP1L MRRF MFSD12 IL6ST NOX5 PELP1-DT CHST6 MACROD2 EMC7 SIRAL1 ZNF230 ENSG00000214646 BTRC AIMP1
PHIP MIR212 SRP68 ENAH GLYR1 MCU INKA2-AS1 RSAD1 TAT-AS1 LOC100652758 ASPDH PGAP2 TTC28-AS1 ENSG00000251405 CLU ITGB1BP1 AP002478.2 C2orf42 MFSD2B RBFA TRIM23 VPS37A ENSG00000176933 EIF2AK4 HLA-DMA
CCDC92B RPL11 STIL HCG18 RPGR PXDC1 ENSG00000260735 Telomerase-vert SLC25A39 TOP3B ALOX5AP ACAA2 SPAG1 ZNF213 UFL1 MRFAP1L2 LMNB2 SRD5A3-AS1 SNX16 PSPH AL355303.1 AC064807.3 PYCARD ENSG00000259404 PIK3C3
DPF2 ENSG00000253633 MAP4K4 PELATON COX7A2 USP21 ITPA CERS6 NOP58 C1orf174 SCFD2 AL807740.1 AC100835.1 AK1 STX16-NPEPL1 GAN AGBL2 KANK1 EOLA1-DT CCDC88C H2AC16 ICA1 DRC9 POLE2 PET100
HSPA6 GATM FAM222A PARD6A CDCA2 GSTM4 SLC35E2B ATG4C FAM157A MYPOP UGP2 ABR PSMB3 VANGL2 FBXW5 ATXN2-AS ATP6V0A2 TRPC4AP AC011815.1 ZNF385C NAP1L4 AC121338.2 ATP6V0E1 PSMA1 JRK
LCN8 ENSG00000249740 CYP24A1 TPGS2 SLC25A15 ST3GAL1 IQCE LHPP MTUS1 TNNC2 ABHD6 ENSG00000279227 SMG7-AS1 PSMF1 ENSG00000263293 CIB1 AL023803.3 NRAS TMEM222 TOR4A PAFAH2 RIIAD1 ZNF675 FERRY3 DNAAF8
LOC101927687 SRBD1 ARG2 ENSG00000282996 CCM2 ENSG00000267265 KAT6B SECISBP2 ESF1 FAM78A COX8C HIC1 ZSCAN29 CYP46A1 DCTN4 C1QTNF5 LZTS1 ZEB1 SDHB NDUFS3 RBM27-POU4F3 ENSG00000268889 ENSG00000268107 FAM66E AP003396.3
CDR2 ZNF644 CUX1 CISD1 ENSG00000258665 AKAP3 ZNF341 LEPR CNP FTH1 BTF3 ASB16-AS1 SH2D5 HMGA2 METTL15 CATSPERZ MRPS18C PRPF19 HACD3 GALNT8 ENO1 KATNBL1 CORO1B MSI2 POLD1
PLOD2 PIK3CA AC114803.1 HDAC4 ARHGAP19 TIMM10B THAP8 RIPK4 GNPTAB CACNG8 COPS8 PGLS-DT HINT2 ENSG00000224886 FLT1 H4C1 MAP3K13 USO1 ENSG00000257953 ENSG00000235084 TNRC6C FGD3 TNK1 SLC25A11 ENSG00000261029
METTL3 AL445237.1 LINC01003 ATMIN CHN2 BAG5 ENSG00000247844 HSP90AB1 AOPEP NDUFB9 TMTC4 SBDSP1 UBXN11 AC087388.1 RPS6KA5 ENOX2 NVL ST7L NPRL2 SPOCK1 HABP4 STK3 TMEM191A PEAK3 DAPK2
CEP104 ENSG00000234685 ALDH2 GAB2 S100A9 TFEB CDK11A PEX2 AADAT KLK2 VASN KNOP1 ENSG00000276991 ENSG00000226314 GMPPA EXOSC9 REP15 AL355482.1 ASTE1 ATF3 NUDT16-DT ARHGAP31-AS1 RPS28 GEMIN2 DHRS4
DOT1L ESRRA ISM1 OIP5 SCML1 MSH5 COQ8A BEND3 RPL21 PARS2 COG4 ENSG00000260101 ENSG00000223559 AL117335.1 DUBR LOC388282 MTHFD1L SLF2 SCAPER BIRC6 PRUNE1 FASTKD5 LONRF3 ENSG00000234233 NUBPL
HMGB2 VARS1 LOC105372705 MIR4727 TM7SF2 GLUD1P2 RASGRF1 VMP1 MARK1 CHCHD6 LOC100996437 ZNF321P POU3F2 ENSG00000196741 LRRC58 ADGRE5 MAP3K12 RNF208 PARAIL RLF GLE1 RNU4ATAC CGRRF1 ENSG00000244619 NOL6
RALBP1 FLOT1 GUK1 TRPM3 ABCB4 SNAI1 LINC00523 THAP1 CNTNAP2 AIG1 KHDC4 METTL26 PPIL2 DDX1 CCDC107 LOC124900399 ZNF208 SEPTIN10 OAT FBXO4 PWWP3A TTC41P OPA3 THOC1 ENSG00000279901
SMCR8 RPS26 RP9P TMEM62 SOCS6 RNU6-293P AL627230.4 AGPAT4 RCOR1 HGD CEP126 H3-3B METTL22 TGIF2 ENTPD5 LOC124902860 C3orf52 LRRC63 GHRL VMA12 NDUFB8 MRPS25 MCF2L MIR7973-1 AC106028.2
CACNG7 ISOC2 SUGP1 ZNF549 GPR108 IQGAP2 ZNF628 FRAT1 CTSL LOC124906892 UNC119 STX12 CHPF ENSG00000228393 AC013726.1 AP1AR PFDN4 PAH HIGD2A RAB23 TM4SF1 RAD23B CPS1 APTR AKAP19
FBXO46 MIR6892 TVP23B WDR37 SCAANT1 STN1 SMURF1 GSPT1 AURKAIP1 MYH14 CORO7 AP3M1 RNF123 OLFM2 ENSG00000244573 DDX11L2 AC018926.2 FOXK2 CBLC ENSG00000261420 TSR3 NME7 PRPF31 CATSPER2P1 ZNF202
RNA5SP477 TYW1 LINC02774 SWI5 ENSG00000256311 INSIG2 ENSG00000273167 CDKL3 THNSL1 TADA3 BACE1 SNHG11 ENSG00000234962 RPS6KA3 ACTMAP FAM86GP USP48 ENSG00000233797 AC010327.5 LRIG1 TATDN3 MAP3K20 AC010266.1 SLC5A6 LMTK2
COX16 HIBCH ZNRD2 PDIA3 TOR1A AC034102.6 LOC100422399 PPP3CA-DT DNAAF5 SLC25A13 RIOK2 CHP1 LOC124905176 PLA2G4C ZFYVE26 PEX10 SIDT2 ENSG00000253695 MIR210HG SLC25A5-AS1 ENSG00000258633 ARFGEF1 KYNU AMDHD2 PPARGC1A
PIP4K2B ENSG00000170089 ENSG00000259171 AC243547.2 CLIP2 LOC102724023 TCAF1 METTL2B MAP7-AS1 KDF1 ACTN3 NEMP2 ELOVL2 ENSG00000225264 ENSG00000227486 KILH PRDM15 RPL18 SCN9A ZNF574 RGP1 EIF4E2 USP34 IQGAP1 LSM7
SEC23A SLC38A6 NEK2 PIANP ENSG00000250622 MIR4515 ARHGAP42 NSFL1C CASP9 WDR5 INTS6L-AS1 SFXN5 STARD5 RAF1 ABCF3 ZNF571 ZNF18 PAAF1 SPECC1L-ADORA2A PER3 NICN1 RGS12 CNST CAPS2 RO60
ZNF486 ZNF626 ENSG00000213204 HCN1 SDC2 FRRS1 SNIP1 KLHL5 ZC2HC1C ATL1 EIF3M SOCS1 NIPBL RPUSD1 DLST CAMK4 IFI27L1 RIGI ADAM17 ENSG00000233352 TLK2 DPY19L2P3 PHTF1 UBE4B ANAPC11
BAMBI ACCS AC015853.2 ZNF70 LFNG SPPL3 FBXL5 SASS6 KMT5A STIM1 CETN3-AS1 SLC39A6 TUBA1B KLF13 DAB1 RGN RPP40 RGS11 CALCB ATP1A1-AS1 SLC39A8 VAMP4 SETD2 IMPA2 ZNF573
POLI GAREM2 DHTKD1 PRKACB C1D SMG1 GABRE SETX PLEKHM2 MCPH1 MPZ PDAP1 RPL7 RAB17-DT RAB9A GLIPR1L2 TDRD7 DIPK2A HNRNPAB APRT PROSER2 BMP4 RASIP1 NEK8 KIF20B
LINC02321 GHITM AMPD2 EEPD1 C8orf58 EPC2 TAF13 TOMM7 MAP4K1 FGD5-AS1 WDR91 SF3B1 ZNF638 L3MBTL1 ENSG00000282278 BUD31 ENTPD8 URB2 HPD RPRD1A FLCN ENSG00000237753 CTSA ENSG00000283142 DANCR
ZNF514 DNAH1 CDKN1B LRATD1 ARID5A DONSON DVL1 ZNF687-AS1 SOWAHC TAFAZZIN RPN2 FAR2P2 DTWD2 LCMT1 TSN TYW5 SNORC TMED5 MCTS1 ENSG00000182621 RPS7 BCRP8 KLC1 CAAP1 TP53
AC027307.3 SCAMP2 IQANK1 ORMDL3 ENSG00000211808 ENSG00000232874 LDB1 DLL1 ENSG00000257303 TMEM39B SMARCE1 ENSG00000224086 MEIS2 ATP6AP1 ENSG00000265028 ENSG00000261553 FAABTP SGTB PRKCQ AC106739.1 ENSG00000226944 AL031432.3 NDUFB6 FN3K RPS27AP4
STYX COX20 APOB ATP6V0E2-AS1 SLC35F2 AL162171.1 INO80 FILIP1L AC008592.2 MRM1 LINC01143 RPTOR RSAD2 BTAF1 FTH1P29 AMER1 SLC9D1 TAF11 LINC00365 TRIM35 ENSG00000227038 LINC00668 DCAF16 LINC02872 ARHGEF39
PALM3 RABEP2 UNK LTA4H NKX3-2 ENSG00000247735 GRAMD2B PRDX5 ENSG00000231770 EMG1 NTAN1 ANKRD13D PPL EIF4A1 LETM2 MARK3 ENSG00000276141 STAG1-DT LOC101928087 OSMR FBXO15 TOB1 ANKRD13C-DT HERC2P9 NONO
APOOL ORC1 AL354919.2 CYREN FERMT2 ENSG00000230400 LOC124905119 MIR4795 TEX9 ENSG00000253669 DGCR6L TNFRSF13C ENKUR ENSG00000254860 ZNF407 MIR3661 LRFN1 SCN3B PPM1K-DT RNA5S11 ZNF746 MTREX SBNO1 ZCCHC17 ZNF160
PROCR PDE4D-AS1 PRR15 PPP1R12B CAPN10-DT BCOR TPX2 MCMBP CHERP H2AC4 ZNF653 PRKAR1B-AS1 GMEB2 TCEAL1 RNVU1-3 LINC03135 SYP PAIP2 BRPF1 PRAME-AS SCAF4 KLC4 LINC02684 EFHD2 TGFBI
TNPO1 ZPR1 PPP1R7 PCBP1 TUBA1C AC090607.5 MAPK6-DT NUP42 LINC00240 LYRM4 ROCK1P1 XPOTP1 HCG25 SLC38A12 MANF ZNF431 HCP5 COPS6 PKD1L2 POLRMT USP38 GNPNAT1 PPM1J AL133396.2 FCSK
VARS2 ZNF554 KRAS CCDC121 MBD2 ENSG00000256164 ENSG00000254497 PPCS ENSG00000251445 CCDC144CP ENSG00000152926 TM2D3 LAMA3 LBR TMEM187 ENSG00000225126 KRABD2 SEC23A-AS1 EEF1B2 LPAR3 AQR TMEM41B ENSG00000267737 ENSG00000272195 ENSG00000241721
PIM2 ZNF33B AL158152.2 CCNYL1 WAPL GALNT16 CCDC198 PGBD4 DFFB BLM TRMT2B ZNF561 MICOS10-DT IGF1 U2AF1L4 NCAM1-AS2 ACTR10 TRIM46 PYGO1 AL117379.1 RAP1B ACSL1 KCNB2 RWDD4 ZNF324B
FBXL6 MAN1A1 REL ALMS1 STK11IP MIR760 PEAK1 RBM45 FABP5 SLC9A1 SNHG16 CTSB ENSG00000279546 LGALS3 DNAI1 TSHR ENSG00000280186 ENSG00000277782 HMCES UBALD2 JKAMP RPS27 DVL2 RNMT INIP
LNPEP SNRNP48 SPAG7 CSTF3-DT HAVCR2 JADE1 ENSG00000224040 ASAP2 HFM1 ENSG00000231802 ENSG00000229776 ENSG00000260219 CFAP298-TCP10L PLEKHG1 CLEC16A CCT7 GALNT6 MAGI1 ALG1L1P CDC37L1-DT ENSG00000263063 LOC102724594 GCNT3 SMARCC2 ZBTB49
GTF2IRD1P1 DALRD3 MCEE AP2A1 GRAMD1A GRWD1 LIMD2 RALGAPA2 ENSG00000261427 UBE2I DLX3 DROSHA TOR1AIP2 GTPBP3 RUVBL1 UNC93B1 LL0XNC01-250H12.3 BLTP3A AC090409.1 RNF169 HNRNPL MRFAP1 LPXN WDR75 ENSG00000246889
ENSG00000280734 BARHL1 AC112220.2 MPV17L2 PPP1R11 DGAT2 ZBED11 NHERF1 ZRSR2 ZNF468 EI24 DNAH2 ELMO1 MTLN AP3B1 RAB30 AC006116.9 AL137060.3 CLK4 FBXO45 WWTR1-AS1 HACE1 EPIC1 PCNA LINC00501
FGFR4 ENSG00000255872 ABHD17A BACE2 FBXL20 PFN1 ARL5A KAT5 TFCP2 ENSG00000249085 ENSG00000259132 NBR1 CERS2 GSK3A NOS1AP USP27X-DT FER CDC27 NTNG2 BCL2L12 PGRMC1 WDCP RBM7 CHFR ANKRD34C-AS1
CRTAP SNRNP70 APLNR SLC17A9 ENSG00000252211 WDR90 PSMD14-DT ENSG00000273654 ANP32E LIAT1 PEX5L WDR53 ENSG00000231187 ZNF827 ENSG00000258982 ANKRD34A CHD2 PITX1-AS1 ERRFI1 TRAK1 TMEM260 PNPLA7 VPS13B TMSB15B EED
RASL10B C17orf58 IMPA1 DDX3X AC093503.1 LGALSL RAB3IP-DT FIBP NARF RNU6-1 ACP1 DLGAP5 NAB2 LMNB1 CRHR1 IRF1 LINC02733 SSTR5 RPL34 GPHN WFDC3 NQO2-AS1 RAD17 LINC02798 NDUFS7
EIF1AD ENSG00000180071 LEFTY1 EPHX1 RN7SL346P UCK1 C3orf38 USP38-DT ZBTB6 DSE DDX5 FBXO25 RPL10A LOC101928053 MKKS MGAT2 AXIN2 TPM3P9 FAM114A2 SMAP2 ENSG00000220347 PDZD8 PCSK7 FAR2P3 KDM5B
PYCR2 RAB13 LZTS2 TM9SF2 SLC25A14 PAQR9 LINC00485 UBA7 CAMSAP3 ARPC2 SCAF1 CCNB1IP1 SH3BGRL TBC1D13 RNF20 DRG2 ENSG00000250049 STOM ENSG00000124593 ENSG00000256803 GPR143 GLRX3 CDYL-AS1 PCDHB1-AS1 RPS19BP1
NUFIP2 ENSG00000261067 CCDC71 LINC00491 APLF SMARCA2 TRPM2 SAMTOR NUDT18 AL023806.1 SEC61A2 LENG1 SDF2L1 CS CTSD PRKY RAPGEF1 PPP2R3C EIF2S1 VEPH1 GBA1 SALL2 NR6A1 RAB4B ENSG00000283577
TRAPPC1 VIPR1 ALDH4A1 LYPD5 CUL2 TMEM167B-DT LIMK2 LINC01336 AGPS-DT EXTL2 TMEM144 KIF14 MED6 IER3 LINC02352 ZNF524 B4GALNT1 PPP1R16A GATD3 DSP-AS1 ELP6 VPS26A CFAP298 UBAP1 NCKIPSD
STAU2 EMSY THOC2 ZNF24 PIDD1 NDN AC084125.1 ZKSCAN2-DT CCDC152 TTC29 UBE2K INSR LINC02169 USP47 APOBEC3B ENSG00000230866 POLR2M ENSG00000224418 PRIM1 TMEM53 PRMT3 YAF2 FBXL15 FKBP4 NUP85
C15orf40 BTBD10 RABL2B AC097381.3 MIR4697HG TNFAIP8 CFAP99 KSR1 AC090983.1 DENND2D SYAP1 CLDND1 USP3-AS1 TMA16 ENSG00000277142 SNRPD2 AL138895.1 CCDC51 HIF3A TRMT1L AC012366.1 NAGLU ENSG00000277427 LRPPRC MTAP
FAM13C CCDC191 LOC124902280 SEC31A OCEL1 C1orf35 ENSG00000178836 CASC11 TEAD3 TTC21A PCF11 LMO2 KMT5C FOXN3 ZNF322 AC126773.6 NFIL3 AL691403.2 DNAH6 LOC100289230 CASP4 ACTN4 SLC71A1 CUL4A CCNC
GRIN1 PUF60 FH TMOD2 ADRA2A MESD ZNF19 AC136698.1 MTHFD1 HOXA1 RPL23AP82 TAS1R1 ENSG00000235338 BCAP29 PITPNA-AS1 BRD9 IMP4 BTBD3 TYW2 BCAM SPHK2 STIM1-AS1 PDIA4 ENSG00000175170 DCAF7
HCCS-DT DYNLT1 TCF24 LMLN GDI2 AC006157.1 NDFIP1 PCNT SMIM10L2B RPP30 AC144836.1 ZNF28 LYPLAL1 CIB2 SLC35B1 TCF7L1-IT1 TMEM132A LRRC49 RBM42 ZNF397 CCNH FBXO41 AC012313.7 GATC MYL12B
NIPAL3 HCCAT5 DHX58 SH3BP5 GNPTG CMTR2 KIF3B PRELID3A BBS12 USP32 S1PR1 KIF23 RSPRY1 AMPD3 ETS2 PXN-AS1 BECN1 AC069148.1 SHMT1 LOC105274304 CEBPB CYRIB TMEM209 CTDSP1 REEP6
TMEM235 ENSG00000257327 INPP5E KANSL2 PLEKHB1 DENND5A USP19 MFSD6 ZNF697 ACP3 MARVELD3 ATP6V1H ABHD3 ENSG00000242337 EML1 ENSG00000235308 DIS3L-AS1 DEPDC1B BBS4 RBM11 TFRC TTYH1 WNT10A FAXC UCHL5
BCR CCDC110 LINC02987 HERC5 RBFOX2 CKS1B PTPRS ENTPD6 POLK MCM7 THEMIS2 BAX SRRM1 AL139035.1 PLEKHB2 MASTL ENSG00000267340 CASK RBAK LRIF1 SYT15B CD163L1 PANK2 ZC3H6 ZNF41
ARRDC2 HIPK2 MITD1 MGAT4A ENSG00000226864 ELOVL5 IPO5 ZFP64 ZNF341-AS1 TFDP1 AC016773.1 TGS1 NPAS1 KDM2B U2SURP CENPI PDE4D IDS FHL3 ENSG00000260806 VEGFA DZIP3 CCS PSMA3-AS1 CCDC18
MYADM ENSG00000257800 RAB26 SPHK1 THG1L POLA2 DNPH1 NADK2 CFAP58-DT PACS1 NACA PRDM10 ANKRD36 ENSG00000230992 PRAP1 IKBKB SINHCAF MAGOH-DT AC009961.1 MTF1 ENSG00000279650 GRTP1 TM9SF4 MICAL2 AC092807.3
ENSG00000275559 SLC75A1 VIPAS39 DNAAF4-CCPG1 LPCAT2 OSGEP SOCS4 SRSF3 FBXL19 NAGPA PPP5C SLC12A5-AS1 ZDHHC7 LINC03014 ADAMTS10 HK2 HAUS6 CSNK1D EFCAB6 FAAH AP001160.2 AP006623.1 ENSG00000232022 CNOT10 ZCCHC14
RBBP5 TRNT1 FAM131A USP39 POP7 TTC1 EMILIN2 ZNF284 RUNDC1 SUPV3L1 CDK13 CAMK2B PELO-AS1 PTPRD POLR3K ATP5MF-PTCD1 MZT2A MST1R DCBLD1 GTF3C2 SPEF1 TGOLN2 MIR378D2HG SLC6A13 ENSG00000226445
RNF141 RPS3A ARK2N FBXO30 U2AF1 LINC01270 MRPS15 MRPS35 CACTIN ENSG00000270761 MDH1B RC3H2 ATP6V0D1-DT UFSP2 TRIM32 SULT6B1 MALAT1 OSER1 RPP21 PSMD8 MAP1S ENSG00000256566 FBXL18 TBKBP1 ENSG00000227994
CDNF CHST1 ARL6IP1 PABPC1L AC103564.1 DHX35 AF213884.3 ZBTB48 ENSG00000253882 MIR3678 ZNF436 NOS3 ENSG00000264443 SLC8B1 PGAM1 NBPF9 UBIAD1 TARS3 FAM86FP FTSJ1 SRC AL353581.1 TMEM198B MTA3 TMEM220
ENSG00000230201 RHOBTB1 VNN3P AC013480.1 ENSG00000276784 AC090360.1 FIS1 PLPP6 LRRCC1 RAB3IL1 APIP CUL7 ARHGAP4 NTPCR GREB1 ADAM28 ENSG00000271855 FOXL2 YWHAE MSRB1 NFATC2IP DXO TAOK1 GNAS-AS1 TFAM
MSH5-SAPCD1 BUB1B TBL1Y PKD2 MANEA-DT ENSG00000248740 ZC3HC1 AC133552.5 ENSG00000238132 AC087239.1 WDR31 ADAMTS6 ZNF8-ERVK3-1 DYNLT4 PUM2 TBC1D22A CYB5D2 CGN STARD4 MTCP1 PSMD10 CCDC170 FARS2 DEK YAE1
ARTN DAGLB ABCC4 STIM2 MED28 GATAD2B UCHL3 DOP1A AL354707.1 ICMT HEATR6 PIEZO2 BAG6 LARP1B CCT2 CCM2L AC015631.1 RPS6P21 HSD17B11 ENSG00000225807 OSTF1 CD82 TINAGL1 ARMC1 TARBP2
NCBP3 AC110769.2 UBE2D2 MRPL9 FBLIM1 ZNF587 AMMECR1L ENSG00000272556 ENSG00000226853 SMIM29 ENSG00000260519 HTR6 CMAHP RUNDC3B LINC00612 LRRN1 KMT2B DDX52 EFHB PRR29 CD274 ENSG00000283430 AL591845.1 ZFHX3 DCXR
BCAS4 RBPJ KBTBD3 AZIN2 ACTR1A HOGA1 PDPR RTBDN-AS1 DYNLT3 OAZ2 RPAP3 WNT2B AFF4 KIF4A ENSG00000139323 CWF19L2 ENSG00000260018 ASAH1 CSGALNACT2-DT ZBTB9 SLC35G1 YES1 ZNF548 EIF2S3 DPY19L3-DT
SNX25P1 RCBTB1 MRPL55 HS1BP3-IT1 UXT-AS1 HDAC5 FADS3 PGPEP1L AC118755.2 CT66 ENSG00000267173 LOC101929460 CDH22 TTC39C CAMSAP1 DNAJA3 ENSG00000281741 ENGASE B3GLCT ENSG00000231113 MIB2 CCDC59 TGILR SHFL ENSG00000283321
FAM50B ZNF280D GMDS SMARCD3 ENSG00000248092 SNORD32A STX10 HSF4 ENSG00000239500 MKNK1 AC106799.1 NKAIN1 PRIMA1 Z99572.1 NNMT STAM2 BRAF TPI1P2 LMBR1L KIF1A BCDIN3D ENDOV HARBI1 SERTAD3-AS1 YBX1P7
NCLN SPTAN1 BLOC1S5 ZNF221 ERN1 KIF21A NOP14 ZNF56P KIAA0319 HSD17B6 KLF2-DT TCF3 GSR PJA1 CLINT1 OCRL ZNF383 MACROD1 ENSG00000249421 TDRD3 MOB1A NME1-NME2 DLG2 STAP2 PDK1
BLTP3B-DT CTTN FANCD2 UPF2 MUC12-AS1 DHX36 ABCD3 APEX1 SLC13A5 BUB3 GET3 PCDHGB4 ENSG00000273049 ZNF860 LRRC43 C11orf71 LINC01038 RPA1 LINC01285 SP3 AK4 ATAD5 USP53 GANAB

Factor: GABPB1 (GA binding protein transcription factor subunit beta 1)
